# Trans-synaptic Signaling by Trans-Synaptic Complex (GO:0099545)

Organism: Homo sapiens
Source: Enrichr library GO Biological Process 2026
Set type: genes annotated to a Gene Ontology biological process
Resource: http://www.geneontology.org/

Genes (9):
- CBLN1 (cerebellin 1 precursor)
- CBLN2 (cerebellin 2 precursor)
- GRID1 (glutamate ionotropic receptor delta type subunit 1)
- GRID2 (glutamate ionotropic receptor delta type subunit 2)
- IL1RAPL1 (interleukin 1 receptor accessory protein like 1)
- NRXN1 (neurexin 1)
- NRXN3 (neurexin 3)
- PTPRD (protein tyrosine phosphatase receptor type D)
- TENM2 (teneurin transmembrane protein 2)
